UBE2Q1 (Homo sapiens): relations recorded in curated interaction databases

UBE2Q1 interacts with ARFGEF1 (BioGRID) [PMID 35831314]; C1QTNF2 (IntAct/BioGRID) [PMID 26186194, 28514442, 33961781]; C3AR1 (IntAct/BioGRID) [PMID 28514442, 33961781]; CCNF (BioGRID) [PMID 36114006]; CFTR (IntAct) [PMID 36012204]; COX4I1 (BioGRID) [PMID 33961781]; CSTL1 (BioGRID) [PMID 33961781]; DDX46 (BioGRID) [PMID 35831314]; ECPAS (BioGRID) [PMID 20682791]; EGLN3 (BioGRID) [PMID 26972000]; ERP44 (IntAct/BioGRID) [PMID 28514442]; EXOSC7 (IntAct) [PMID 19549727]; FHL3 (IntAct/BioGRID) [PMID 25416956]; GAPVD1 (BioGRID) [PMID 35831314]; GNB2 (IntAct) [PMID 32814053]; GOPC (BioGRID) [PMID 35831314]; GPR161 (IntAct/BioGRID) [PMID 28514442]; GPR17 (BioGRID) [PMID 33961781]; H2AP (BioGRID) [PMID 33961781]; HCST (BioGRID) [PMID 33961781]; HERC5 (BioGRID) [PMID 35671810]; HNRNPH1 (BioGRID) [PMID 26760575]; HSP90AB1 (BioGRID) [PMID 35831314]; HSPH1 (BioGRID) [PMID 35831314]; HTR2C (IntAct/BioGRID) [PMID 28514442, 33961781].
UBE2Q1 interacts with IFT20 (BioGRID) [PMID 33961781]; IRF2BPL (IntAct/BioGRID) [PMID 19690564]; ITCH (BioGRID) [PMID 30017913]; LARP4B (BioGRID) [PMID 33961781]; LMNA (BioGRID) [PMID 24623722]; LRRK2 (IntAct) [PMID 31046837]; LYPD3 (IntAct/BioGRID) [PMID 26186194, 28514442, 33961781]; MAGEA9 (BioGRID) [PMID 33961781]; MAGEA9B (BioGRID) [PMID 33961781]; MDM2 (BioGRID) [PMID 30017913]; MFSD11 (IntAct/BioGRID) [PMID 28514442, 33961781]; OGT (BioGRID) [PMID 32994395]; PRKN (BioGRID) [PMID 35256949]; PRNP (BioGRID) [PMID 36543142]; PRSS21 (BioGRID) [PMID 33961781]; PSMC1 (BioGRID) [PMID 35831314]; PSMC2 (BioGRID) [PMID 35831314]; PSMC3 (BioGRID) [PMID 35831314]; PSMC4 (BioGRID) [PMID 35831314]; PSMC5 (BioGRID) [PMID 35831314]; PSMC6 (BioGRID) [PMID 35831314]; PSMD11 (BioGRID) [PMID 35831314]; PSMD13 (BioGRID) [PMID 35831314]; PSMD14 (BioGRID) [PMID 35831314]; RNF26 (IntAct/BioGRID) [PMID 19690564].
UBE2Q1 interacts with RNF31 (BioGRID) [PMID 30017913]; RNF7 (IntAct/BioGRID) [PMID 19549727]; S100A2 (BioGRID) [PMID 33961781]; SNW1 (IntAct/BioGRID) [PMID 20467437]; SRPRB (IntAct/BioGRID) [PMID 28514442]; STUB1 (IntAct/BioGRID/HPRD) [PMID 16275660]; SYT2 (BioGRID) [PMID 33961781]; TACR3 (BioGRID) [PMID 33961781]; TCEAL1 (IntAct/BioGRID) [PMID 26186194, 28514442]; TP53 (BioGRID) [PMID 25987028]; TRIM67 (BioGRID) [PMID 36215168]; UBC (BioGRID) [PMID 27182664, 30017913, 34642328]; UBE2Q2 (BioGRID) [PMID 33961781]; USP11 (IntAct/BioGRID) [PMID 26496610].